Organism: Homo sapiens
Source: Enrichr library Rare Diseases AutoRIF Gene Lists
Set type: genes associated with a disease
Resource: https://amp.pharm.mssm.edu/geneshot/

Genes (22):
- TYR (tyrosinase)
- BCR (BCR activator of RhoGEF and GTPase)
- NSD1 (nuclear receptor binding SET domain protein 1)
- MSC (musculin)
- ITCH (itchy E3 ubiquitin protein ligase)
- CIC (capicua transcriptional repressor)
- PIEZO1 (piezo type mechanosensitive ion channel component 1 (Er blood group))
- CD68 (CD68 molecule)
- CD34 (CD34 molecule)
- MAL (mal, T cell differentiation protein (MAL blood group))
- FLT4 (fms related receptor tyrosine kinase 4)
- RHO (rhodopsin)
- FAP (fibroblast activation protein alpha)
- BMP2 (bone morphogenetic protein 2)
- BAD (BCL2 associated agonist of cell death)
- C6 (complement C6)
- MCAM (melanoma cell adhesion molecule)
- C4B (complement C4B (Chido/Rodgers blood group))
- CCBE1 (collagen and calcium binding EGF domains 1)
- FAT4 (FAT atypical cadherin 4)
- FGF2 (fibroblast growth factor 2)
- LPO (lactoperoxidase)

Gene list: Lipedema
